IMPA2 (Homo sapiens): relations recorded in curated interaction databases

IMPA2 interacts with A4GNT (IntAct/BioGRID) [PMID 26186194, 28514442]; AAR2 (BioGRID) [PMID 28561026]; ABLIM1 (IntAct/BioGRID) [PMID 30833792]; ADSS2 (BioGRID) [PMID 26344197]; ALDOA (BioGRID) [PMID 26344197]; ALDOC (BioGRID) [PMID 26344197]; APTX (BioGRID) [PMID 33961781]; ARHGDIA (BioGRID) [PMID 26344197]; ARL3 (BioGRID) [PMID 35831314]; C18orf21 (BioGRID) [PMID 33961781]; CARHSP1 (BioGRID) [PMID 26344197]; CCNF (BioGRID) [PMID 36114006]; CCR1 (BioGRID) [PMID 33961781]; CCT6A (IntAct/BioGRID) [PMID 23414517]; CSNK1A1 (BioGRID) [PMID 27684187]; CUL4A (BioGRID) [PMID 30945288]; CUL4B (BioGRID) [PMID 30945288]; CYCS (BioGRID) [PMID 26344197]; DUT (BioGRID) [PMID 26344197]; ERCC3 (BioGRID) [PMID 33961781]; FSCN1 (BioGRID) [PMID 26344197, 31298480]; GLO1 (BioGRID) [PMID 26344197]; GPX4 (BioGRID) [PMID 26344197]; HERC5 (BioGRID) [PMID 34147029]; HERPUD1 (IntAct/HPRD) [PMID 16169070].
IMPA2 interacts with HNRNPH1 (BioGRID) [PMID 26760575]; HNRNPL (BioGRID) [PMID 28611215]; HSF2 (IntAct/BioGRID) [PMID 26186194, 28514442]; HSPE1 (BioGRID) [PMID 26344197]; IMPA1 (IntAct/BioGRID) [PMID 25416956, 26344197, 32296183, 35271311]; ITPA (BioGRID) [PMID 26344197]; KLRD1 (BioGRID) [PMID 33961781]; KRT1 (BioGRID) [PMID 30833792]; LGALS3 (IntAct/BioGRID) [PMID 30833792]; MSN (BioGRID) [PMID 26344197]; MYC (BioGRID) [PMID 32140074]; NDST2 (BioGRID) [PMID 33961781]; NHLRC2 (BioGRID) [PMID 31594818]; NPPA (IntAct/BioGRID) [PMID 28514442]; NUDT3 (BioGRID) [PMID 33961781]; NUDT9 (BioGRID) [PMID 26344197]; PABPC4 (BioGRID) [PMID 26344197]; PAICS (BioGRID) [PMID 26344197]; PARK7 (BioGRID) [PMID 26344197]; PDCD6 (BioGRID) [PMID 26344197]; PGLS (BioGRID) [PMID 26344197]; PINK1 (BioGRID) [PMID 33961781]; PLD6 (BioGRID) [PMID 35007762]; PLIN3 (BioGRID) [PMID 26344197]; PLS3 (IntAct/BioGRID) [PMID 30833792].
IMPA2 interacts with PTDSS1 (BioGRID) [PMID 33961781]; RAD23A (BioGRID) [PMID 19292762]; RBFOX1 (IntAct/BioGRID) [PMID 28514442]; RDX (BioGRID) [PMID 26344197]; RIPPLY3 (BioGRID) [PMID 33961781]; RPE (BioGRID) [PMID 26344197]; SARAF (BioGRID) [PMID 33961781]; SCPEP1 (BioGRID) [PMID 26344197]; SERPINB8 (BioGRID) [PMID 35831314]; SH2D3A (BioGRID) [PMID 33961781]; SLC44A3 (IntAct/BioGRID) [PMID 32296183]; SOX2 (BioGRID) [PMID 34732716]; SPACA1 (IntAct/BioGRID) [PMID 26186194, 28514442]; STMN1 (BioGRID) [PMID 26344197]; STX17 (BioGRID) [PMID 33961781]; TEFM (BioGRID) [PMID 33961781]; TNFRSF14 (IntAct/BioGRID) [PMID 21900206]; TRIM25 (BioGRID) [PMID 29117863]; TSPAN6 (BioGRID) [PMID 33961781]; TXN (BioGRID) [PMID 26344197]; UBA3 (IntAct/BioGRID) [PMID 25416956, 32296183]; UPK1A (BioGRID) [PMID 33961781]; ZC3HC1 (BioGRID) [PMID 33961781]; ZDHHC6 (BioGRID) [PMID 33961781]; ZIC1 (IntAct/BioGRID) [PMID 28514442].